GO0048598 embryonic morphogenesis
Homo sapiens, miEAA, miRWalk GO mature

microRNAs (17):
hsa-miR-103a-3p, hsa-miR-155-5p, hsa-miR-215-5p, hsa-miR-503-5p, hsa-miR-100-5p, hsa-miR-193b-3p, hsa-miR-92a-3p, hsa-miR-140-5p, hsa-miR-32-5p, hsa-miR-615-3p, hsa-miR-30a-5p, hsa-miR-200b-3p, hsa-miR-192-5p, hsa-miR-200c-3p, hsa-miR-186-5p, hsa-miR-16-5p, hsa-miR-7-5p
